Therapeutic Target Database, clinical trial target

Drugs by highest clinical status
Phase 3: ARC029 (inhibitor)
Discontinued in Phase 2: SIPATRIGINE (inhibitor)
Terminated: CGS-27830 (inhibitor); TH-9229 (modulator); SNAP-5089 (inhibitor)
Investigative: N,N'-Di-acenaphthen-5-yl-guanidine (inhibitor); azidopine (inhibitor (gating inhibitor)); MEBUDIPINE (inhibitor); CV-4093 (inhibitor); [3H](+)-isradipine (inhibitor (gating inhibitor)); (-)-(S)-BayK8644 (activator); CPU-228 (modulator); PD-32577 (inhibitor)

Function: Voltage-sensitive calcium channels (VSCC) mediate the entry of calcium ions into excitable cells and are also involved in a variety of calcium-dependent processes, including muscle contraction, hormone or neurotransmitter release, gene expression, cell motility, cell division and cell death. The isoform alpha-1D gives rise to L-type calcium currents. Long-lasting (L-type) calcium channels belong to the 'high-voltage activated' (HVA) group. They are blocked by dihydropyridines (DHP), phenylalkylamines, benzothiazepines, and by omega-agatoxin-IIIA (omega-Aga-IIIA). They are however insensitive to omega-conotoxin- GVIA (omega-CTx-GVIA) and omega-agatoxin-IVA (omega-Aga-IVA).
Class: Voltage-gated ion channel
Synonyms: Voltage-gated calcium channel alpha subunit Cav1.3; Voltage-gated L-type Ca2+ channel alpha1D; Calcium channel, L type, alpha-1 polypeptide, isoform 2; CACNA1D
Gene: CACNA1D
Target: Voltage-gated calcium channel alpha Cav1.3 (CACNA1D)
